# DNA-dependent protein kinase activity

Organism: Homo sapiens
Source: miEAA, miRPathDB GO Molecular function mature

microRNAs (1):
hsa-miR-218-5p
